decreased width of the cartilage element in head
Xenopus laevis, Xenbase phenotype annotations

skinny or decreased width of the cartilage element in head.

Identifier: XPO:0103698
Synonyms: skinny cartilage element in head

Genes whose perturbation gives this phenotype (2):
- bmpr1b.L (bone morphogenetic protein receptor type 1B L homeolog): morpholino injection PMID:26780949
- bmpr1b.S (bone morphogenetic protein receptor type 1B S homeolog): morpholino injection PMID:26780949
